# SYNCRIP

Organism: Homo sapiens
Source: miEAA, NPInter mature

microRNAs (71):
hsa-miR-519e-3p, hsa-miR-550a-3p, hsa-miR-2110, hsa-miR-449c-3p, hsa-miR-3185, hsa-miR-3163, hsa-miR-1827, hsa-miR-202-3p, hsa-miR-18b-3p, hsa-miR-524-3p, hsa-miR-516a-3p, hsa-miR-376c-3p, hsa-miR-200a-3p, hsa-miR-144-3p, hsa-miR-182-3p, hsa-miR-654-3p, hsa-miR-4500, hsa-miR-362-3p, hsa-miR-641, hsa-miR-509-3-5p, hsa-miR-516b-3p, hsa-miR-374b-3p, hsa-miR-1293, hsa-miR-374a-3p, hsa-miR-4782-3p,
hsa-miR-200b-3p, hsa-miR-3133, hsa-miR-98-5p, hsa-miR-34b-3p, hsa-miR-29a-3p, hsa-miR-187-3p, hsa-miR-101-3p, hsa-miR-3142, hsa-miR-1283, hsa-miR-1324, hsa-miR-520d-3p, hsa-miR-196a-3p, hsa-miR-425-3p, hsa-miR-877-3p, hsa-miR-4458, hsa-miR-502-3p, hsa-miR-6766-3p, hsa-miR-33b-3p, hsa-miR-33a-3p, hsa-miR-4254, hsa-miR-338-3p, hsa-miR-18a-3p, hsa-miR-890, hsa-miR-708-3p, hsa-miR-500b-5p,
hsa-miR-4282, hsa-miR-200c-3p, hsa-miR-3117-3p, hsa-miR-449b-3p, hsa-miR-3157-5p, hsa-miR-219a-1-3p, hsa-miR-509-3p, hsa-miR-508-3p, hsa-miR-3129-5p, hsa-miR-1248, hsa-miR-582-3p, hsa-miR-4324, hsa-miR-302c-3p, hsa-miR-3121-3p, hsa-miR-4735-3p, hsa-miR-568, hsa-miR-100-3p, hsa-miR-515-3p, hsa-miR-578, hsa-miR-555, hsa-miR-1284
